# negative regulation of serotonin secretion (GO:0014063)

Organism: Homo sapiens
Source: miEAA, GO Annotations indirect mature

microRNAs (19):
- hsa-miR-1252-3p
- hsa-miR-143-3p
- hsa-miR-190a-3p
- hsa-miR-329-3p
- hsa-miR-335-3p
- hsa-miR-362-3p
- hsa-miR-3662
- hsa-miR-377-3p
- hsa-miR-3941
- hsa-miR-4708-5p
- hsa-miR-4770
- hsa-miR-4775
- hsa-miR-4789-3p
- hsa-miR-4789-5p
- hsa-miR-5011-5p
- hsa-miR-603
- hsa-miR-6088
- hsa-miR-8485
- hsa-miR-96-5p
